Rtf1
Mus musculus, miEAA, miRTarBase mature

microRNAs (4):
- mmu-miR-362-3p
- mmu-miR-329-3p
- mmu-miR-466i-3p
- mmu-miR-466f-3p
